HOXD10 (homeobox D10)
Homo sapiens, ChEA3 tissue library, circulatory

Content: genes co-expressed with the factor in samples of this tissue

Co-expressed genes (300):
DSC3, HOXD11, DSG2, MTCL3, HOXA13, STXBP5L, LRP1B, SOD2P1, HOXC11, FIBCD1, ST6GALNAC5, HOXD13, VGF, SLC22A3, RP1-131F15.2, KRT8, MANBA, TRHDE, GABRQ, GABRA5, CLPTM1L, UGT2B7, AC009133.22, ADORA1, ARSI,
COL11A1, LARGE2, TP73, LRRN4, LSR, TERT, CELSR2, MNX1, USP43, BRSK2, RP11-10G15.4, NEUROG2, ZIC2, PHF21B, MANEAL, PAX2, KIAA0319, GJB3, FBXO2, VSTM1, CD70, RASGEF1C, S100A2, UCN2, ZBED10P,
PRSS22, C1QL4, GALNT14, NOTUM, CSPG5, NETO1, C1QL1, CTD-2278B20.1, CAPSL, ACOT1, ARHGEF16, RP11-49I11.3, AP1M2, PDZK1IP1, CA10, SPINT2, ADGRB1, NBEAP3, MT1JP, H2AB3, BAIAP2L1, QPRT, COQ10BP2, PTPRN, TINAG,
DDX27, RBM11, PDZD4, KREMEN2, LRTM2, PLEKHG4B, INSM2, PPFIA3, MCIDAS, FAM241B, RAB19, GJB7, MAPK8IP2, SEPTIN14P12, POU3F2, KIRREL2, ZBED2, MAD2L2, RARRES2P6, DHX35, CDC42BPG, CATSPERZ, SLC48A1, CDRT15P10, BEGAIN,
PKP3, RECQL4, IL22RA1, CLPSL2, LRP5L, CAMSAP3, HOXC13, SOX1, KCTD14, KIF2C, NCOR1P1, RIPK4, KISS1R, RP13-726E6.2, HUS1B, BRD9, NSUN5, PROC, H2AB2, CTSV, MVD, LHX1, GSS, SYP, SLFNL1,
LY6K, HMSD, CYC1, WFDC2, HENMT1, OTX1, RHEBL1, DLEC1P1, FBXL16, CDT1, ENO1, MYBL2, RAP1GAP, PITX2, IFNLR1, GRIN2C, SHISA8, KRT32, DLX1, PRR5-ARHGAP8, CITED4, ASPNAT, GPRIN1, RP11-501C14.7, CYP4F29P,
PHB1P13, AF224669.3, RTN4R, SERPINB7, SLCO4A1, SFN, LRRC61, FAM81A, AC007325.4, RPS6KA1, CTD-2110K23.1, PKMYT1, RIMS3, CATSPERQ, AQP11, E2F1, LBX1, KHDC1L, RP11-296O14.2, MOCOS, GRB7, ERLN, WDR62, CCNO, HNF1B,
NMD3P1, CLDN9, MT1E, SACK1B, DDR1, E2F2, TMEM52, KRT19P2, TRIML1, LA16C-60H5.7, MATN4, CNFN, PDXK, WWC1, DMKN, ONECUT2, RP5-1073F15.1, KRT16, POU5F1, RIPPLY2, GAD1, OGFRL1, KRT18, TRAIP, FAHD2B,
COL7A1, WNT5B, HMGB2P1, IRX2-DT, NELFCD, ACTR5, SYT8, APOBEC3B, CDK5RAP1, C19orf33, GREP1, PDF, COCH, KCNK7, PABPC4L, CRYBG2, CLDN1, UBE2S, ATAD3B, B4GALNT1, DNAI1, CHMP1A, HSD17B10, XK, NMU,
NUDT1, ITPKA, RP11-478L17.1, OR2W6P, SDC4, GPRC5D, AC090945.1, CELSR3, NPTXR, GPR39, STRA13, SDC1, OR2B6, EVPL, NCAPH2, TRIM7, HOXC10, PRKCZ, LAMC2, COL26A1, MT1XP1, NFS1, ENTPD2, HES6, AC004556.1,
SPDEF, ELOBP3, RP1-34B20.4, TMEM89, PADI1, OVOL2, NALCN, PLS1, MC1R, TMEM191B, DEF8, XRCC4, MTG2, TOMM40, CPNE7, RP4-800M22.1, DRC10, FAM43B, TUBB8B, RBFA, GPR3, HKDC1, SERPINA6, SPATA33, FAM25A,
TIMM17B, DBNDD2, CFAP73, MST1R, NRG2, PHKA1, SPMAP2, RHOV, TRIP13, TTC23L, PQBP1, ELF3, AC016292.3, EEF1A2, AC012358.4, SNAI3, DDX11, IRX5, SFMBT1, SYNGR3, SACK1H, TENM4, CCNE1, TUBB8P7, RHOF
